# negative regulation of MAPK cascade (GO:0043409)

Organism: Caenorhabditis elegans
Source: WormEnrichr library Coexpression Predicted GO Biological Process 2018
Set type: genes predicted for the term from their co-expression with genes already linked to it

Genes (195):
aap-1, age-1, ama-1, ani-2, apc-17, apr-1, ark-1, athp-2, atl-1, atm-1, atx-2, C01F1.6, C32D5.11, C56C10.11, catp-6, cdk-12, ced-3, ced-5, ced-7, ceh-44, chc-1, clk-2, clr-1, cls-2, cmtr-1,
cpg-1, cyld-1, dab-1, daf-15, daf-19, daf-2, dagl-2, daz-1, dcap-2, ddl-2, depd-5, dhc-1, dhhc-8, dna-2, dog-1, ect-2, eel-1, efa-6, egl-27, F22G12.4, F25G6.9, F26F2.7, F55F10.1, frm-4, fzr-1,
gei-17, gex-3, gla-3, gld-2, gld-4, glo-2, glp-1, gon-14, gpa-16, hcp-1, hecd-1, him-1, him-6, hira-1, hmp-2, hpo-11, hrde-1, ikke-1, ints-1, ints-2, itsn-1, K12D12.5, kin-4, klp-19, lat-1,
lem-3, let-363, let-526, let-711, let-765, let-99, lex-1, lin-13, lin-23, lin-36, lin-41, lin-45, lpd-3, M04F3.5, mel-11, mel-28, met-2, mex-1, mrck-1, mre-11, mrp-7, msh-6, mtm-3, nhl-2, nkcc-1,
nmy-2, nos-1, nos-3, npp-14, npp-21, npp-3, npp-6, npp-7, npp-9, nprt-1, ntl-2.2, osm-3, pac-1, pad-1, par-1, par-3, par-4, pcf-11, pde-2, phkb-1, pifk-1A, pigw-1, plx-1, pmr-1, pms-2,
pole-1, polq-1, pqe-1, prp-8, psme-4, R05D3.12, R06F6.8, rabx-5, rga-4, rict-1, rin-1, rme-8, rrf-3, rtel-1, sax-2, sax-7, scc-2, sec-16A.1, sel-2, sel-5, sel-8, set-16, set-9, sin-3, sinh-1,
skn-1, smc-4, smg-1, snf-6, snrp-200, sqv-5, srgp-1, ssl-1, sumv-2, sur-2, taf-1, taf-6.2, tat-1, tat-3, tbc-9, tftc-1, tlk-1, tol-1, tra-2, trpp-10, trr-1, ttc-7, ubr-1, ubr-5, unc-16,
unc-26, unc-34, unc-40, unc-71, vab-1, vep-1, vps-13D, vps-15, vps-50, wnk-1, wrn-1, xpc-1, xpf-1, xpo-1, Y57A10A.31, zfp-1, zif-1, znfx-1, zyg-8, zyg-9
